# microtubule motor activity

Organism: Arabidopsis thaliana
Source: Gene Ontology annotations
Aspect: molecular function
Evidence codes: IBA biological aspect of ancestor; IDA direct assay; IEA electronic annotation; IMP mutant phenotype; ISS sequence or structural similarity; TAS traceable author statement

A motor activity that generates movement along a microtubule, driven by ATP hydrolysis.

Genes annotated directly (6):
- FRA1 (P-loop containing nucleoside triphosphate hydrolases superfamily protein): enables, IDA PMID:25596184; IDA PMID:25600279; IDA PMID:25646318; IEA; 2 more
- ATK5 (kinesin 5): enables, IMP PMID:15659646; IEA; IBA
- AT4G14330 (P-loop containing nucleoside triphosphate hydrolases superfamily protein): enables, IDA PMID:30902363; IEA; IBA
- TES (ATP binding microtubule motor family protein): enables, IEA; ISS PMID:12694597
- AT3G63480 (ATP binding microtubule motor family protein): enables, TAS PMID:24667993; IEA
- ZWI (kinesin-like calmodulin-binding protein (ZWICHEL)): enables, TAS PMID:10375500; IEA; IBA

Genes annotated directly: enables, IEA (35):
- ARK2 (armadillo repeat kinesin 2)
- ARK3 (armadillo repeat kinesin 3)
- AT1G09170 (P-loop nucleoside triphosphate hydrolases superfamily protein with CH (Calponin Homology) domain-containing protein)
- AT1G18410 (P-loop containing nucleoside triphosphate hydrolases superfamily protein)
- AT1G18550 (ATP binding microtubule motor family protein)
- AT1G63640 (P-loop nucleoside triphosphate hydrolases superfamily protein with CH (Calponin Homology) domain-containing protein)
- AT1G72250 (Di-glucose binding protein with Kinesin motor domain-containing protein)
- AT1G73860 (P-loop containing nucleoside triphosphate hydrolases superfamily protein)
- AT2G21300 (ATP binding microtubule motor family protein)
- AT2G22610 (Di-glucose binding protein with Kinesin motor domain-containing protein)
- AT2G28620 (P-loop containing nucleoside triphosphate hydrolases superfamily protein)
- AT2G36200 (P-loop containing nucleoside triphosphate hydrolases superfamily protein)
- AT2G37420 (ATP binding microtubule motor family protein)
- AT2G47500 (P-loop nucleoside triphosphate hydrolases superfamily protein with CH (Calponin Homology) domain-containing protein)
- AT3G10180 (P-loop containing nucleoside triphosphate hydrolases superfamily protein)
- AT3G10310 (P-loop nucleoside triphosphate hydrolases superfamily protein with CH (Calponin Homology) domain-containing protein)
- AT3G44050 (P-loop containing nucleoside triphosphate hydrolases superfamily protein)
- AT3G45850 (P-loop containing nucleoside triphosphate hydrolases superfamily protein)
- AT3G51150 (ATP binding microtubule motor family protein)
- AT4G15885 (kinesin motor protein-like protein)
- AT4G24170 (ATP binding microtubule motor family protein)
- AT4G38950 (ATP binding microtubule motor family protein)
- AT5G33300 (chromosome-associated kinesin-like protein)
- AT5G41310 (P-loop nucleoside triphosphate hydrolases superfamily protein with CH (Calponin Homology) domain-containing protein)
- AT5G42490 (ATP binding microtubule motor family protein)
- AT5G66310 (ATP binding microtubule motor family protein)
- ATK4 (kinesin 4)
- HIK (ATP binding microtubule motor family protein)
- KAC1 (kinesin like protein for actin based chloroplast movement 1)
- KAC2 (kinesin like protein for actin based chloroplast movement 2)
- KP1 (kinesin-like protein 1)
- MRH2 (Armadillo/beta-catenin repeat family protein / kinesin motor family protein)
- POK1 (phragmoplast orienting kinesin 1)
- POK2 (phragmoplast orienting kinesin 2)
- ZCF125 (P-loop containing nucleoside triphosphate hydrolases superfamily protein)

Genes annotated directly: enables, IEA; IBA (22):
AT1G20060 AT1G21730 AT1G55550 AT2G21380 AT3G12020 AT3G16060 AT3G20150 AT3G49650 AT4G39050 AT5G02370 AT5G06670 AT5G23910 AT5G27550 AT5G27950 AT5G60930 ATK1 ATK2 ATK3 KICP-02 KINESIN-12B KINESIN-13A PAKRP1

Identifier: GO:0003777
Synonyms: ATP-dependent microtubule motor activity
Parent terms: is a cytoskeletal motor activity; is a polypeptide conformation or assembly isomerase activity; is a ATP-dependent activity
Child terms with annotated genes: minus-end-directed microtubule motor activity (2); plus-end-directed microtubule motor activity (10)
